# RP11-245P10.8

Organism: Homo sapiens
Source: miEAA, NPInter mature

microRNAs (2):
- hsa-miR-6884-5p
- hsa-miR-665
